GO term: positive regulation of mitophagy
Species: Drosophila melanogaster
Database: Gene Ontology annotations
Description: Any process that activates or increases the frequency, rate or extent of mitophagy.
Identifier: GO:1901526
Synonyms: positive regulation of macromitophagy; up regulation of macromitophagy; up-regulation of macromitophagy; upregulation of macromitophagy
Parent terms: is a positive regulation of macroautophagy; is a regulation of mitophagy; is a positive regulation of autophagy of mitochondrion
Regulates: positively regulates mitophagy
Child terms with annotated genes: positive regulation of type 2 mitophagy (1)
Aspect: biological process
Evidence codes: IGI genetic interaction; IMP mutant phenotype

Genes annotated directly (10):
- CG6878 (uncharacterized protein): involved in, IGI with park PMID:24192653
- fbl (fumble): involved in, IMP PMID:35504872
- hpo (hippo): involved in, IMP PMID:38443598
- Miga (Mitoguardin): involved in, IMP PMID:36323251
- ntc (nutcracker): involved in, IMP PMID:37535686
- park (parkin): involved in, IMP PMID:28435104
- Pdzd8 (PDZ domain containing 8): involved in, IMP PMID:35831024
- Sod1 (Superoxide dismutase 1): involved in, IGI with park PMID:24192653
- Sod2 (Superoxide dismutase 2 (Mn)): involved in, IGI with park PMID:24192653
- Ubc6 (Ubiquitin conjugating enzyme 6): involved in, IMP PMID:23685073

Further genes annotated to more specific terms (1):
- CanA1 (Calcineurin A1)
